Organism: Homo sapiens
Source: DSigDB
Evidence: PubChem bioassay activity

Targets (1):
- EHMT2 (euchromatic histone lysine methyltransferase 2): Potency 10.0 uM

Compound: L-mimosine
